Organism: Candida tropicalis MYA-3404
Source: Gene Ontology annotations
Aspect: biological process
Evidence codes: IEA electronic annotation

Genes annotated directly (2):
- CRZ1 (DNA-binding transcription factor): acts upstream of or within, IEA
- MYO5 (myosin 5): acts upstream of or within, IEA

GO term: bipolar cellular bud site selection
The process of defining subsequent sites of bud emergence such that budding takes place at alternating poles of a budding cell.
Identifier: GO:0007121
Synonyms: bipolar bud site selection
Parent terms: is a cellular bud site selection; is a cell budding
